# hydroxymethylbilane synthase activity

Organism: Dictyostelium discoideum
Source: Gene Ontology annotations
Aspect: molecular function
Evidence codes: IBA biological aspect of ancestor; IEA electronic annotation; ISS sequence or structural similarity

Catalysis of the reaction: H2O + 4 porphobilinogen = hydroxymethylbilane + 4 NH4.

Genes annotated directly (1):
- hemC (hydroxymethylbilane synthase): enables, IEA; ISS; IBA

Identifier: GO:0004418
Parent terms: is a transferase activity, transferring alkyl or aryl (other than methyl) groups
